Disease: posterior polymorphous corneal dystrophy 2
Species: Mus musculus
Database: Alliance of Genome Resources disease annotations
Description: A posterior polymorphous corneal dystrophy that has material basis in heterozygous mutation in the COL8A2 gene on chromosome 1p34.3.
Identifier: DOID:0110856
Synonyms: PPCD2
Parent terms: is a autosomal dominant disease; is a posterior polymorphous corneal dystrophy
Evidence codes: IEA electronic annotation

Associated genes (1):
- Col8a2 (collagen, type VIII, alpha 2): implicated via orthology, IEA based on COL8A2 (Hsa)
